Organism: Homo sapiens
Source: ChEA3 tissue library, hematopoietic
Content: genes co-expressed with the factor in samples of this tissue

Co-expressed genes (300):
TCF23, DRAXIN, MOGAT3, SAMD5, SLC29A4, TACC2, GLB1L3, CHST6, HAMP, SYNPO2L, SLC28A2, PIGR, CA6, NPFFR1, IQANK1, SSTR2, GGT6, CTRC, RIMS2, ADAM29, FFAR4, DACT3, MAS1, CA5A, ZNF969P,
CCDC27, ARHGEF4, PLPP2, CCDC40, MYH7B, FBXO27, RP11-15G8.1, PDE4C, SULT2A1, HAP1, FER1L4, CFAP74, RP11-382D8.5, NANOGP1, HCAR1, TSLIG3C, ZNF382, AC073065.3, STRA6, DENND2C, TNNT2, SH2D3A, RP1-296G17.3, MOBP, PCDHB1,
BSND, PRKN, SLC30A2, YWHAQP5, ZNF843, AC012454.4, BMPR1A, MS4A10, TMEM130, PRSS27, AL365202.1, EYS, IYD, HMGB1P39, RSPH10B, SLC51A, ONECUT3, MAPT, DNAH7, IPO5P1, MDS2, CYP3A43, PLA2G4C, TLCD2, AC016712.1,
TMEM191C, KCTD19, RP11-347C12.3, RPS3AP26, SYP, P2RX5-TAX1BP3, TSPAN10, TFAP4, ASB18, ZNF713, RSPH10B2, XKR4, ADRA1A, FLJ42102, ATCAY, RP11-617J18.1, CORIN, CPT1C, DENND2A, CCDC198, A1BG, Z97634.3, LGI1, RPLP0P2, FITM2,
TTC16, USHBP1, RP11-44F14.1, GALNT16, IL17RD, SLC7A14, ZDHHC8BP, ACOXL, LRRC74B, CLCN2, SLC47A1, POPDC1, PAPLN, VSTM4, MRPS17P1, CFAP221, KIR3DX1, RNF207, SCN3B, PLXDC1, GTF2IRD2, RPS3AP5, ZNF793, ODAPH, LUZP2,
DNAL1, MARVELD3, MTND4P30, TINCR, CYP1A2, TRPV3, AP4S1, TMC7, FBLIM1, MPLKIP, WTIP, DDX25, SLC1A6, KSR2, SCRG1, HSPA4L, PDP2, TMPRSS3, DMC1, CTC-543D15.1, RPS6P20, RP11-492D6.3, CYP4F8, PRR19, HERC2P8,
OR51E2, CYP17A1, RP11-820K3.3, TRIM73, ADRB3, NIM1K, SLC1A2, KLC3, SVOP, RP1-223H12.5, ACBD7, GHR, ST8SIA1, NPTXR, TYRO3, CREG2, SLC14A2, C3orf70, CHDH, ATP6V0D2, LASP1NB, PGBD5, ABCB5, AL049794.1, BCAS4,
GPLD1, HERC2P5, MCMDC2, SPATA6L, BNIP3P37, LRRC74BNL, UQCRHL, TTC22, RPS3AP6, CHRNB4, NANOG, PRR27, ZNF483, OTUD6A, RERG, CFTR, WDR31, GTF2IRD1, GJC1, KCNJ5, EEF1A1P13, AKR1D1, STAC2, RAB36, CA14,
PCDHGA8, ANKS1B, RP11-484L7.1, LYPD5, CTD-2192J16.15, RPL21P122, PYGM, C5AR2, INKA2, RP13-130D24.1, RBM22P2, MAPK13, SCIN, WBP2NL, PCDHA9, HRH4, LGSN, PKD2L2, TTYH1, C2orf92, TIPE1, FAM186A, ZIM3, CLDN4, RNF222,
RPP14, FLT3LG, RP1-34L19.1, PCDHA5, PCDHGB8P, GALR1, EML1, FUT2, ZNF674, FBXL8, CFAP251, MOCOS, ADGRF1, PROSER3, LEP, SEC14L6, FBXO48, NPHP1, NIPAL1, UGT1A1, ADAMTS4, C6orf132, ZNF774, GTF2IP7, COL27A1,
RP13-585F24.1, SLC6A4, UGT8, ZFP14, HRG, HFE, RP11-58E21.1, DNAJC22, METTL8, HES2, BNIP3P28, HMCN2, RPL7P9, KCNK3, ZBTB8B, IL12RB1, RP11-468N14.3, FGD5P1, ITIH5, CDH18, PTGR2, MYO15A, RP11-286N22.8, RAB42, CCNB3P1,
KCNE4, RP11-77H9.1, WDR93, RGS9, STMND1, CYP2B7P, DSG3, EEF1A1P6, AIPL1, AC008132.13, TMEM78, ZNF383, PSPN, MYCBPAP, RP11-175B9.3, C9orf85, RBFOX3, ADCY2, OFD1P9Y, CEACAM19, NOTO, EEF1A1P9, TRMT10B, RP11-749H20.3, GSG1

Transcription factor: ELF5 (E74 like ETS transcription factor 5)
